Organism: Canis lupus familiaris
Source: Gene Ontology annotations
Aspect: molecular function
Evidence codes: IBA biological aspect of ancestor; IEA electronic annotation

Genes annotated directly (2):
- DPAGT1: enables, IEA
- GNPTAB (N-acetylglucosamine-1-phosphate transferase subunits alpha and beta): enables, IEA; IBA

GO term: UDP-N-acetylglucosamine-lysosomal-enzyme N-acetylglucosaminephosphotransferase activity
Catalysis of the reaction: UDP-N-acetyl-D-glucosamine + lysosomal-enzyme D-mannose = UMP + lysosomal-enzyme N-acetyl-D-glucosaminyl-phospho-D-mannose.
Identifier: GO:0003976
Parent terms: is a phosphotransferase activity, for other substituted phosphate groups
